Organism: Homo sapiens
Source: Enrichr library Rummagene signatures
Set type: gene sets mined from supplementary tables of open-access papers
Resource: https://rummagene.com/

Labelled down (295):
GADD45G, IGFBPL1, KISS1R, NUSAP1, CREB3L4, ORC6, ZEB1, REPIN1, NCAPH2, HNRNPA1, CDCA3, RRM2, PINLYP, EFNA2, ZCCHC14, RCC1, PDE4A, EXOSC4, KNL1, CWF19L1, KIF18B, HIF3A, CHEK1, AURKA, SHD,
ACTR3B, POLQ, TBCD, UCP2, CKAP5, CHIC2, FANCI, TMEM168, MSANTD3-TMEFF1, ANP32A, UHRF1, SRSF2, TFDP2, PKDCC, GINS1, METTL17, SRSF1, CCDC14, CBX5, CENPH, FIGNL2, TMEFF1, CSRP2, TFAP4, WDR86,
USP49, GRIA3, TCF3, TBL1X, IQGAP3, TLCD3B, MMS22L, CMTM7, MYT1, PIMREG, WDR90, OSBPL10, ARRDC3, BIRC5, TEX14, NEIL3, RAF1, TMEM131L, KNTC1, ANP32E, NUDT11, LMNTD2, OGT, SLC9C1, HRH3,
FANCD2, NKX6-2, MIS18A, EPB41, ZNF880, DLG4, ZIC1, ARHGEF39, POLD1, CLK1, WDR62, VANGL2, GRM4, POLE, MCM5, TTK, RPIA, BRCA1, CACNA1E, XRCC2, PABPC4, PKMYT1, MORC2, ZNF107, TNNT1,
CDK2, NUDT10, HAUS5, UNG, FAM53B, RNASEH2A, LRRC4B, MAT2A, NDRG2, ARHGEF6, RNF44, DAXX, HNRNPL, WDR75, DUSP9, SKP2, DYRK1B, GNB3, RUFY1, MOCOS, TPX2, TBL1Y, LMO1, TROAP, DRP2,
RTL8A, CROCC, TK1, FTCD, NRGN, CBX2, CDCA7L, TLE4, SCRT1, DNAJB5, PTPRU, MCM4, PAIP2B, MDN1, ELN, H3C15, POLR2J3, SEMA3F, AMH, KMT5C, SEC14L1, ARID3A, LMNB1, ZNF208, CCNF,
CIP2A, FOXP4, TXNRD1, SHMT2, CACNA1B, IGDCC3, CDCA2, SECISBP2, RTL8B, WDHD1, KHDC4, TAF1, TMEM97, CHD3, XRCC3, KIF1B, ALMS1, CHAF1A, DUS1L, SMARCD1, ARHGAP8, MYBL2, MTF2, NAV1, HMGA1,
CCDC71, ANP32CP, GLI2, SNRPF, PHF10, ASPM, SKIDA1, PDCD11, KRABD5, EMP2, PIF1, EFS, SPC25, POLR2J2, ITGB3BP, INAVA, RNPS1, CDC20, ISLR2, BORA, FBL, RAD51B, PCLAF, PLXNB1, RASAL2,
EIF2S3B, H3C2, CENPO, ATG16L2, THOC3, WNT7A, TP53I11, ORC1, GSE1, FANCA, ZNF91, MYO3A, PCSK4, ANKS1B, HELLS, AASS, RTL8C, PDK3, SGO1, GNG8, FADS1, PTPN1, H1-10, LBR, ZNF729,
POLA2, KNSTRN, CKB, PKN3, ATRNL1, COL7A1, PRMT8, GJC1, PIK3C2B, INCENP, ZNF516, DDX11, TAF1L, ELF2, ASIC3, ACVR2B, PDE3A, RPS29, SAP25, SBNO1, DDX11L8, ZFP41, DEPDC1B, H3C13, CCDC85A,
CDC6, CKS1B, HNRNPA1L3, SFXN2, MED31, RFC3, SKA1, DLGAP5, HES7, NDE1, YJEFN3, MACROH2A2, HNRNPA1L2, CCNB2, ZNF600, CDC25C, EIF2S3, GINS2, SFR1, PRC1, KIF26A, KANSL2, PXDN, CNTFR, DDX12P,
ZNF99, CACNA1H, ADAMTS17, MKI67, POLR2J, MCM8, KIF11, WIPF3, KIF14, H3C14, KCNN1, RPL18A, NCAPD2, ARID3B, SLC5A6, STK4, ZNF493, ARHGEF19, NTRK1, SYNE2

Gene list: PMC10076348-41467 2023 37339 MOESM7 ESM.xlsx-HL-only SS Down-Gene
Study: PMC10076348
